ZNF658 (zinc finger protein 658)
Homo sapiens, ChEA3 tissue library, all tissues

Content: genes co-expressed with the factor in samples of this tissue

Co-expressed genes (300):
ZNF658B, KARS1P2, ZNF708, SHLD2, EXPH5, XXBAC-B562F10.11, BUD13P1, TFAMP1, GATA5, OSBPL9P4, GPR137C, FOLH1B, PHACTR2, SAA3P, RP4-809F4.1, ZFYVE16, KLF12, OR2A4, ZNF221, TRPM3, ZNF334, KBTBD7, CAMK2D, MARCKS, ZNF254,
ZNF770, SNX13, CEP95, PRKD1, DNAJB9, DIRC3, GPRASP3, HACD3, ZNF44, AC005517.3, RP11-263C24.3, ZNF826P, ARSDP1, CXADR, RP1-168P16.3, SMARCAD1, PUS7L, TMCC1, NHSL1, AC004945.1, MAPK8, AP002962.1, SIAH3, MAGEL2, VEZT,
PTPN2P2, MON2, CTA-440B3.1, ZNF189, ZNF480, AC008072.1, UBA6, RP11-161H23.8, RP11-101E5.7, KLHL27, DYNAP, ZHX1, RP11-113K21.1, OCLN, OR9N1P, CTA-246H3.11, F8, OLA1P3, RP4-700A9.1, ZNF33B, C6orf62, ZNF528, KLHL24, POLHP1, ZNF442,
UBA5, ZNF252P, IGFL4, MLLT10, RHOT1, HMGA1P2, HMGB3P4, ZNF605, CECR7, DYRK1A, REEP1, ZNF737, TBL1XR1, ZNF667, MARCHF6, AADAT, LDHAL6CP, FATE1, ZNF93, MORF4L1P1, FBXL2, SP4, RPL18P10, PER2, ODR4,
PCDHA6, SKIC3, TRMT13, ZNF454, IPO9, VPS35, DDI2, CTD-2311M21.2, CTA-313A17.2, UBE2W, MCMDC2, ETAA1, RP11-15E18.5, DHX36, TEX35, RAB3IP, JMJD1C, CCDC90B, CPHL1P, XX-CR54.1, KCNV1, EIF1B, MPHOSPH9, RP11-180P8.5, UGT2B27P,
SCAND3P1, TBC1D32, RP11-455G16.1, KLHL9, CBX5P1, TTC3, DCUN1D1, HACE1, LDHAL6B, RP11-80H18.3, MORF4L1, RP11-956A19.1, EXO5, PHB1P13, BIVM, TMEM260, METTL6, MLLT11, NAA15, BBS10, AL590763.16, GATA4, PRDM5, CYP4Z1, C12orf76,
CATSPERB, TEX10, RP11-533K9.3, ZNF559, THAP9, RP1-76C18.1, RAB2A, ROBO2, SPDYE11, RP11-484L7.2, SULT1C5P, ARMH4, RP3-347M6.1, BNIPL, INSL6, FBXO4, CFAP69, ZPBP2, STARD6, RP11-142C4.4, RP11-343C2.10, CCDC191, RP1-102G20.4, SPDYE8, RP11-111F5.5,
AMN1, TPM3P4, SMAD9, UBE4A, ARF6, CFAP20, TIGD1, REDIC1, CFL1P1, RP5-1063M23.3, HIBCH, WSB1, AL023806.1, AXL, TMEM106B, TRBV26OR9-2, ZNF649, KDM5B, UBXN2B, PAXBP1, ESCO1, CWC22, RP3-468K18.5, MYO1H, PRDM7,
ZNF487, TBX6, PIBF1, SPDYE9, AC073415.2, NOC3L, FANCF, NXNL2, RP11-74M13.4, KLF8, TCEAL7, ZNF224, ZNF91, CCDC112, ADD3, AC009963.3, RP3-382I10.7, RAD17, GS1-531I17.3, MARCHF7, ZBTB48, CSNK1A1, GOLT1B, CNEP1R1, SOX5,
ZNF33A, ERLEC1, TMPRSS11E, RP1-145M24.1, RP11-167N24.3, CDH8, NEDD1, RP11-673D15.8, AC124914.3, HTN1, RAB33B, FAM161B, DDHD1, FNBP1L, CCDC171, RIMKLB, RP11-539G18.1, RP11-131K17.1, RO60, TXNL1, MAP3K13, ZNF286B, AC074141.1, ZNF486, CNTNAP3B,
TRA2A, CTD-2206N4.4, C9orf72, DUSP19, ZNF577, ZNF37A, RNF217, MCM6, SDR16C5, RNF212B, ATAD1, RWDD2A, RP11-113D6.10, EPPIN, COX18, EFCAB12, ANKRD36, CLHC1, OR51B8P, RP11-571F15.2, ZNF160, KIFAP3, CLLU1, TAS2R43, UBE2Q2P1,
EAPP, ARHGAP28, AKR7L, RP11-536C10.3, BTF3L4, RP11-147I3.1, TGDS, RP11-632C17__A.1, SLC30A2, LIN7C, ADAM20P1, PCDHGA8, ZNF891, YWHAQP5, RP11-169L17.3, RP11-646I6.3, HDAC2, SETP17, MLH3, ZNF12, CFAP20DC, OR4A14P, SHQ1, ABITRAM, PARP2
